Organism: Homo sapiens
Source: Enrichr library HuBMAP ASCTplusB augmented 2022
Set type: marker genes of a cell type
Resource: https://hubmapconsortium.github.io/ccf-asct-reporter/

Genes (101):
- APOE (apolipoprotein E)
- DAAM2 (dishevelled associated activator of morphogenesis 2)
- C1QC (complement C1q C chain)
- TLR8 (toll like receptor 8)
- FGD2 (FYVE, RhoGEF and PH domain containing 2)
- RBP7 (retinol binding protein 7)
- LILRB1 (leukocyte immunoglobulin like receptor B1)
- KCNMA1 (potassium calcium-activated channel subfamily M alpha 1)
- CD5L (CD5 molecule like)
- CD14 (CD14 molecule)
- LYVE1 (lymphatic vessel endothelial hyaluronan receptor 1)
- VCAM1 (vascular cell adhesion molecule 1)
- THBD (thrombomodulin)
- CXCL16 (C-X-C motif chemokine ligand 16)
- EPB41L3 (erythrocyte membrane protein band 4.1 like 3)
- NECTIN2 (nectin cell adhesion molecule 2)
- SIRPB2 (signal regulatory protein beta 2)
- PLVAP (plasmalemma vesicle associated protein)
- PTAFR (platelet activating factor receptor)
- NFAM1 (NFAT activating protein with ITAM motif 1)
- ALDH1A1 (aldehyde dehydrogenase 1 family member A1)
- HK3 (hexokinase 3)
- TGFBI (transforming growth factor beta induced)
- CXCR2P1 (C-X-C motif chemokine receptor 2 pseudogene 1)
- VEGFA (vascular endothelial growth factor A)
- ACSM5 (acyl-CoA synthetase medium chain family member 5)
- HNMT (histamine N-methyltransferase)
- IGSF21 (immunoglobin superfamily member 21)
- CAVIN2 (caveolae associated protein 2)
- MS4A7 (membrane spanning 4-domains A7)
- SLCO2B1 (solute carrier organic anion transporter family member 2B1)
- KCNJ10 (potassium inwardly rectifying channel subfamily J member 10)
- APOC1 (apolipoprotein C1)
- SELENOP (selenoprotein P)
- GASK1B (golgi associated kinase 1B)
- GPX3 (glutathione peroxidase 3)
- P2RY13 (purinergic receptor P2Y13)
- THEMIS2 (thymocyte selection associated family member 2)
- FCGR3B (Fc gamma receptor IIIb)
- CTSB (cathepsin B)
- PILRA (paired immunoglobin like type 2 receptor alpha)
- MS4A6A (membrane spanning 4-domains A6A)
- DYSF (dysferlin)
- ABCC3 (ATP binding cassette subfamily C member 3)
- SIRPB1 (signal regulatory protein beta 1)
- MARCO (macrophage receptor with collagenous structure)
- TMTC1 (transmembrane O-mannosyltransferase targeting cadherins 1)
- SERPINA1 (serpin family A member 1)
- NCKAP5 (NCK associated protein 5)
- SIGLEC1 (sialic acid binding Ig like lectin 1)
- NUDT16 (nudix hydrolase 16)
- CD163L1 (CD163 molecule like 1)
- SPIC (Spi-C transcription factor)
- VSIG4 (V-set and immunoglobulin domain containing 4)
- CXCL12 (C-X-C motif chemokine ligand 12)
- VPS37C (VPS37C subunit of ESCRT-I)
- CD36 (CD36 molecule (CD36 blood group))
- CD68 (CD68 molecule)
- DAB2 (DAB adaptor protein 2)
- IFI30 (IFI30 lysosomal thiol reductase)
- C1QB (complement C1q B chain)
- ADAMTS2 (ADAM metallopeptidase with thrombospondin type 1 motif 2)
- CD163 (CD163 molecule)
- TMT1B (thiol methyltransferase 1B)
- MS4A4A (membrane spanning 4-domains A4A)
- CETP (cholesteryl ester transfer protein)
- CEBPD (CCAAT enhancer binding protein delta)
- TMEM37 (transmembrane protein 37)
- SDC2 (syndecan 2)
- SIGLEC11 (sialic acid binding Ig like lectin 11)
- CLEC4E (C-type lectin domain family 4 member E)
- LIMCH1 (LIM and calponin homology domains 1)
- EDNRB (endothelin receptor type B)
- ADAP2 (ArfGAP with dual PH domains 2)
- CTSZ (cathepsin Z)
- SIGLEC16 (sialic acid binding Ig like lectin 16 (gene/pseudogene))
- CMKLR1 (chemerin chemokine-like receptor 1)
- LILRB5 (leukocyte immunoglobulin like receptor B5)
- C2 (complement C2)
- IGSF6 (immunoglobulin superfamily member 6)
- PDK4 (pyruvate dehydrogenase kinase 4)
- OLFML2B (olfactomedin like 2B)
- C5AR1 (complement C5a receptor 1)
- ACVRL1 (activin A receptor like type 1)
- FPR1 (formyl peptide receptor 1)
- NAIP (NLR family apoptosis inhibitory protein)
- HMOX1 (heme oxygenase 1)
- CSF1R (colony stimulating factor 1 receptor)
- TLR4 (toll like receptor 4)
- FCGR3A (Fc gamma receptor IIIa)
- CPM (carboxypeptidase M)
- CTSS (cathepsin S)
- RNASE1 (ribonuclease A family member 1, pancreatic)
- CCL24 (C-C motif chemokine ligand 24)
- HCK (HCK proto-oncogene, Src family tyrosine kinase)
- FPR2 (formyl peptide receptor 2)
- LRP1 (LDL receptor related protein 1)
- DSC2 (desmocollin 2)
- ITGB5 (integrin subunit beta 5)
- C1QA (complement C1q A chain)
- ALPL (alkaline phosphatase, biomineralization associated)

Gene set: Splenic White Pulp macrophage - Spleen
